Organism: Homo sapiens
Source: ChEA3 tissue library, adipose
Content: genes co-expressed with the factor in samples of this tissue

Co-expressed genes (300):
CHRNA4 KNCN GOLGA6L2 ZAN PAX2 GNG13 OPN1MW SPATA31A1 EPHA8 AC079355.1 LLNLR-304A6.2 FOXN1 KCNH4 APOC2 POM121L6P MUC2 PNMA5 KLK15 GPR179 RP11-794P6.2 RP3-407E4.3 CGB7 FOXP3 RP11-98J23.1 SLC22A8
PRR36 REXO1L6P GOLGA8G DDX11L16 KLK4 CPNE6 SCRT1 MUC6 EPS8L3 SOHLH1 GRM4 PLA2G2F ACTL9 KRTAP10-10 RP11-989E6.11 SPMAP2 CT476828.21 CT476828.5 KCNC1 FOXI2 ACTL6B CAPN13 DNM1P31 KCNT1 JPH4
GFY U82671.8 HTR3C MUC4 RTP5 GSX1 RP11-823P9.3 SPATA31B1P AC114783.1 AC069513.1 FAM90A27P PSMB11 KCNJ9 OTOG MFRP IGFN1 RP11-1023L17.2 OTX1 ODF4 COL2A1 SLC23A1 U82695.5 TMEM179 INHBC DNM1P34
HTR6 PGLYRP2 HOXB1 USP17L24 USP17L25 USP17L26 MUC12 SLC34A1 GGT3P TULP1 RP11-24M17.5 PLK5 SPATA31A5 RSPO4 ZDHHC22 FOXB1 SPATA31E3P SLC6A11 USP17L11 RP11-104H15.12 LHFPL4 MUC5B KRTAP10-11 RP11-342M3.2 CREB3L3
PAX4 FKBP4P7 NPBWR2 GOLGA6D CARMIL2 CARMIL3 EMX1 LL0XNC01-16G2.1 SLC47A2 CACNA1B GRM2 SYT3 ATP6V0CP1 MTND5P31 SLC6A3 HCN4 TMEM235 ALG3P1 GRID2IP AC026369.1 RP11-404K5.2 CACNA1F FGD5P1 NXF5 KIR2DL5A
ACTL11P CYP2F1 SLC6A7 PALM3 MUC3A ABC13-47488600E17.1 PROKR2 ONECUT1 C10orf71 CFAP99 NCAN ST8SIA2 POM121L3P FAM131C ASCL1 ODAD1 DNAJB8 C3P1 TEX13B TP53TG3E PNCK AC009299.4 CYP2A13 TMPRSS6 USP17L14P
OR5BD1P ASIC4 RP1L1 KRTAP10-8 RP11-483E23.2 C19orf84 DAO FBN3 CBX1P5 GOLGA6L17P CYP2A7P1 CCDC33 SSX2 IL13 FEV SIAH3 TMEM91 MUC17 PRSS27 RP11-797H7.1 AC105339.1 VRTN KEL GPR148 ODAD3
CACNG8 B3GNT6 OR10P1 CTC-281F24.5 FAM27D1 SLC12A3 KLK2 RP11-395L14.13 SULT2B1 MAPK4 HTR1A PRR30 COX6B2 CELF3 KLK14 KRT42P TBX6 SLC29A4P2 GARIN5B DISP3 PRSS45P GOLGA6L1 AQP6 MPIG6B RASGEF1A
SACK1C AC008132.13 MAGEA4 USP17L23 RP11-216N14.5 FAM169BP DKKL1 TUBB4A KRT16P1 GPR55 C16orf96 SCGB2B2 RTBDN RP11-75A9.1 IGDCC3 CCDC27 REXO1L1P CYP11B1 CATSPERG CROCC2 ACTL7B FGF22 AVPR1B BSND TBC1D27P
KLK3 CALB1 NAT16 RP11-432M8.5 TTLL8 HRH3 KLHL35 CTC-459F4.7 IGLON5 SDK2 HAP1 MUC5AC SLC22A7 MSLNL ZIC3 GOLGA6L6 KRT127P ONECUT3 KRTAP10-3 NXF2B CIMIP5 PRRT1 B3GALT5 GRIK4 MAGEC3
GOLGA6L3P SPACA6 RP11-692E14.1 RP11-702C7.2 SDR42E2 WDR38 DPYSL5 RP11-21G15.1 GNAT1 RP11-382D8.5 NUTM2HP RP11-240B13.2 WFIKKN1 FAM221B OR10H5 GJB4 PRR21 PRSS33 TNFRSF13B RP11-93M12.1 SAXO5 ERVW-2 SLC6A10P PROM2 GABRP
LMX1B KIR2DP1 B4GALNT3 GAB4 MAGIX GFI1B RP11-632K20.6 SRRM1P3 TP53AIP1 MTND6P8 NR5A1 KRT3 CICP20 DBF4B BEGAIN C13orf42 LRTM2 MAB21L4 PPP2R2C SLC28A1 PSORS1C1 STRC ZFHX2 PLA2G4D CRX

Transcription factor: SCRT2 (scratch family transcriptional repressor 2)
